Set: GPM1
Organism: Saccharomyces cerevisiae
Source: YeastEnrichr library PPI Hubs BioGRID 2018
Set type: interaction partners of the named gene

Genes (72):
RSP5, SAM50, BFR1, MYO5, GPM1, SRP54, MCY1, GID7, ALD6, ACS2, UBC, DSN1, FAR11, TMA46, RAM1, RPT5, VID24, UBP3, CCR4, MCM6, RTT107, PAT1, MLP2, HSL1, YCF1,
UBP13, RPF2, TMA108, MCM5, ULP1, HSP104, CDC28, SKP1, PRP19, AIM4, PEX30, MYO1, CFH, SBP1, MYO3, VID30, CMR1, NUP1, LTE1, GIS2, MCM4, IXR1, TOM1, MCM7, PRP8,
SSB2, SAM1, RPN11, SCP160, ACL4, RPN10, SPO12, UBI4, NUP192, RPN1, SMT3, CDC43, RTC1, BRE5, SSB1, LSM1, URN1, PUF3, DHH1, CCP1, RLP7, PEX29
